Organism: Homo sapiens
Source: Harmonizome dataset Guide to Pharmacology Chemical Ligands of Receptors
Set type: ligand (chemical)
Association: receptor-ligand (chemical) associations by expert curation
Measurement: association by literature curation

Genes (10):
- GABRA1 (gamma-aminobutyric acid type A receptor subunit alpha1)
- GABRA2 (gamma-aminobutyric acid type A receptor subunit alpha2)
- GABRA3 (gamma-aminobutyric acid type A receptor subunit alpha3)
- GABRA4 (gamma-aminobutyric acid type A receptor subunit alpha4)
- GABRA5 (gamma-aminobutyric acid type A receptor subunit alpha5)
- GABRA6 (gamma-aminobutyric acid type A receptor subunit alpha6)
- GABRD (gamma-aminobutyric acid type A receptor subunit delta)
- GABRR1 (gamma-aminobutyric acid type A receptor subunit rho1)
- GABRR2 (gamma-aminobutyric acid type A receptor subunit rho2)
- GABRR3 (gamma-aminobutyric acid type A receptor subunit rho3)

Gene list: gaboxadol
Link: http://www.guidetopharmacology.org/GRAC/LigandDisplayForward?ligandId=4322
